Organism: Homo sapiens
Source: Enrichr library Orphanet Augmented 2021
Set type: genes associated with a disease
Resource: http://www.orphadata.org/

Genes (101):
ABCA8, ACTA2, ADAM33, ADAMTS2, ADAMTS5, ADGRL4, AEBP1, ANGPTL2, ASPN, BGN, C1QTNF5, C1R, C1S, CACNA1C, CCDC80, CCN4, CD248, CFH, CLEC14A, CLEC3B, COL14A1, COL15A1, COL1A1, COL1A2, COL3A1,
COL5A3, COL6A2, COL6A3, COPZ2, CXCL12, CYBRD1, DAAM2, DCN, DDR2, DKK3, DPT, ECM2, EFEMP2, ELN, FAM180A, FAP, FBLN2, FBLN5, FBN1, FHL1, FIBIN, FMOD, FNDC1, GAS1, GLT8D2,
HEG1, HSPB2, HSPB6, HSPB7, IGFBP7, ISLR, ITGA1, LAMA2, LAMA4, LDB2, LIMS2, LMOD1, LRRC32, LTBP2, LUM, MASP1, MEDAG, MFAP4, MMP2, MRGPRF, MXRA5, MYL9, NID2, OLFML1, OLFML3,
PAMR1, PCDH18, PCOLCE, PDGFRA, PDGFRB, PLAC9, PODN, POSTN, PRRX1, SERPING1, SGCD, SPARC, SSC5D, SULF1, SVEP1, SYNPO2, TAGLN, TEK, THBS2, TMEM119, TMEM204, TNS1, TWIST2, VCAM1, VSTM4,
WNT2

Gene set: Hereditary sensorimotor neuropathy with hyperelastic skin ORPHA:280598
